Organism: Homo sapiens
Source: Harmonizome dataset MW Enzyme Metabolite Associations
Set type: metabolite
Association: protein-metabolite associations from low-throughput or high-throughput metabolomics studies
Measurement: association by data aggregation

Genes (14):
- UGT2B10 (UDP glucuronosyltransferase family 2 member B10)
- UGT1A6 (UDP glucuronosyltransferase family 1 member A6)
- UGT2B4 (UDP glucuronosyltransferase family 2 member B4)
- UGT2A1 (UDP glucuronosyltransferase family 2 member A1 complex locus)
- UGT1A10 (UDP glucuronosyltransferase family 1 member A10)
- UGT2B15 (UDP glucuronosyltransferase family 2 member B15)
- UGT1A4 (UDP glucuronosyltransferase family 1 member A4)
- UGT2B28 (UDP glucuronosyltransferase family 2 member B28)
- UGT2B7 (UDP glucuronosyltransferase family 2 member B7)
- UGT2B17 (UDP glucuronosyltransferase family 2 member B17)
- UGT1A9 (UDP glucuronosyltransferase family 1 member A9)
- UGT1A8 (UDP glucuronosyltransferase family 1 member A8)
- UGT2A2 (UDP glucuronosyltransferase family 2 member A2)
- UGT1A7 (UDP glucuronosyltransferase family 1 member A7)

Set: 2-Methoxy-estradiol-17beta 3-glucuronide
Link: https://www.kegg.jp/entry/C11131
